Gene set: MP:0001577 anemia
Species: Mus musculus
Database: Enrichr library MGI Mammalian Phenotype 2017
Set type: genes associated with a phenotype

Genes (213):
Slc20a1, C1qbp, Eng, G6pdx, Slc40a1, Hlx, Itgb1, Zfp36l2, Fn1, Slc4a4, Jarid2, Klf2, Tmprss6, Il6st, Mir451a, Fcgr2b, Fermt3, Osmr, Man2a1, Bnip3l, Prkg1, Gpc4, Gata1, E2f4, Foxo3,
Rbm38, Egr1, Alox15, Tet2, Sap30bp, Pgm3, Ccne1, Inha, Foxp3, Mpl, Cbfa2t3, Nlrp3, Blm, Ptch2, Smap1, Pklr, Mycn, Tapt1, Pknox1, Lhx2, Prkag1, Ep300, Bub1, Ssbp2, Agr2,
Runx2, Lemd2, Hprt1, Plvap, Kitl, Kmt2a, Clec1b, Nfatc1, Il2ra, Slc7a1, Glmp, Gata2, Alas2, Runx1, Prom2, Tiparp, Ccbe1, Mgat1, Xpa, Sod2, Nphp3, Tmod3, Ifng, Pinx1, Tmod1,
Rpl27a, Nek1, Kras, Tshr, Ahsp, Sh2b3, Tfrc, Rb1, Fli1, Klf3, Rasa3, Myb, Ptgs2, Ercc2, Fgfrl1, Tg, Tmem14c, Dido1, Lig1, Disc1, Raf1, Epor, Tnip1, Ap4e1, Wwox,
Hyal2, Cdk5rap2, Dnase2a, Zfp950, Pdgfrb, Cby1, Ank1, Dap3, Nfe2, Pbx1, Diaph1, Nfkbia, Tspan33, Wdr1, Lama4, Epo, Il10, Nprl3, Atf4, Trp53, THUMPD3-AS1, Rpl38, Mir144, Ikzf1, Hk1,
Nkx2-5, Nfe2l1, Hba, Tulp3, Kit, Senp1, Inpp5d, Dmtn, Ptpn2, Brd1, Nfat5, Klf1, Dkc1, Chordc1, Samd9l, Mdm2, Lpin2, Lgmn, Mtus1, Pdcd10, Erf, Hba-x, Add2, Pou2f1, Col4a1,
GULOP, Apc, Atp11c, Lyn, Fasl, Kcne2, Mgat2, Hbb-b1, Asxl1, Itgb3, Nfkb2, Slc25a19, Rad50, Npm1, Fshr, Spi1, Epb42, Inhba, Sptb, Zfpm1, Bin3, Kdm6a, Ctsg, Picalm, Mir146,
Hbb, C1galt1, Med24, Tnfrsf11a, Ufl1, Arf6, Zfp36l1, Sipa1, Cop1, Esr2, Bmi1, Relb, Hba-a1, Notch1, Igf2bp1, Slc4a1, Txnrd2, Tcea1, Spta1, Sgpl1, Itga2b, Crebbp, Sympk, Rhbdf1, Ncor1,
Il2, Usp18, Mapk14, Med30, Fubp1, Edaradd, Flvcr1, Arid4a, Xbp1, Mefv, Scarb1, Jak2, Tal1
